Transcription factor: KLF15 (KLF transcription factor 15)
Species: Homo sapiens
Database: ChEA3 tissue library, adipose
Content: genes co-expressed with the factor in samples of this tissue

Co-expressed genes (300):
POR, D2HGDH, TM7SF2, SLC2A4, HSF1, MIER2, CTD-2026D20.3, MARCKSL1P2, NOL3, ACADS, TBC1D10B, PRICKLE3, L3MBTL2, COQ5, ZKSCAN2, SERTAD3, IQCE, MKNK2, GSG1L, RNGTT, BRDT, TPT1P9, RP11-603B24.1, CABLES2, RPL29P33,
KLHL25, PLPP2, ANKRD45, C14orf180, SAMD14, TST, SOX11, C12orf56, SLC25A1, RBM14, ZBTB42, RPP38, ZNHIT1, MCRIP2, MPST, PDXK, ZNF594, MVB12A, PWWP2B, PCYT2, GTF2H2C, CSKMT, KLHL21, GFOD1, NEMP2,
C8orf82, MVK, LGALS12, RAC3, IZUMO4, RPUSD4, MMAB, LDHD, CLUH, WDR7, SLC66A2, TMEM68, SKIC2, LRRN1, CD200R1, ANKRD9, THAP7, TUBGCP4, ACSF2, ZNF254, LSM10, DCXR, NDUFS7, TPK1, OPLAH,
RAB40C, ESRRA, RP11-573D15.1, GADD45G, UQCRFS1P1, NR2F6, MPPE1, AZGP1, AMZ2P1, FLYWCH2, ACY1, TPGS1, RP11-61N20.3, FRMD8, CAMK1, ISOC2, HACL2, PCK1, ABHD15, MPC2, ADRM1, SPHK2, ZNF672, GPT2, ABHD8,
SELENOO, LETM1, NECAB3, PHB2, ACSS2, ADISSP, KCNK7, B9D2, NSDHL, SNTA1, TIMM29, OGFR, SREBF1, PIN1, HPGDS, AC007325.4, CASTOR1, ECSIT, ZNF524, TP53I13, GCDH, NOTO, TALDO1, BCAT2, NAPRT,
GPT, BORCS6, PLCXD1, FBXL15, FAM53B, ACOT2, VPS37D, GPER1, MBOAT1, FBXO46, ENDOG, RP11-234B24.6, AOC2, ANKRD24, FASTKD4, THEM6, RP5-994D16.12, MACROD1, EBP, NRCAM, ABHD14A, NR1H3, SCAND1, LSS, AP3B2,
ATP5F1A, SDHA, PEX10, SLC2A6, PC, BCL10, PIAS4, GAMT, CIAO3, ATG4D, SCAMP5, ANKRD13B, CYC1, APRT, LPCAT3, ACAT2, BSG, ACO2, CCDC85B, MVD, KLHL10, SLC25A11, COX7C, BBLN, RPS2P32,
TTC38, CPT2, PRSS50, COX5B, ABCD1, CHP1, STK11, LPIN1, ZNHIT2, CEBPD, ANTKMT, FPGS, FBXW5, ARHGAP32, UFSP1, FCRLB, DENND5B, TAF6L, TMEM53, AC006509.7, DDX49, CCDC106, TMIGD2, MRAP, REX1BD,
MLYCD, NDUFV1, SLC25A10, PCCB, MEA1, KLHDC8B, ITIH1, NUDT8, PANK1, PEX16, LRRN4CL, CDC34, GAS2L2, TIMM44, MTFP1, SHMT1, TIMM13, CITED1, DDT, PGAM5, APOC1P1, LRP3, NDUFC2, MRPL41, SHBG,
BRAT1, MRPS12, RPS19BP1, EVPLL, RTN4RL1, COQ9, AC005943.2, ALAS1, ECI1, STBD1, CIDEC, NUDT16L1, ZNF837, BSCL2, TBCK, CHST3, PKD2L1, C19orf25, EIF4A1, ASS1P9, C1orf53, CLMN, DLAT, SCO2, HOXB6,
JMJD7, ZNF787, RASL10B, GLYCTK, GLTPD2, ZMAT5, ADGRB2, CIMAP1C, CTC-260F20.3, UQCRQ, H2AJ, EXOSC4, MRPS26, STAMBPL1, GAN, APOE, RP11-278L15.6, STAR, GBE1, MBD3, WDR74, MRPL57, PNPLA3, HEXD, PDE1B,
HOXB4, INSIG1, SLC29A4, FAM151A, RXRG, PRDX2, REEP6, STK32C, IDI1, ASS1, ALDH1L1, COX10, MTRNR2L4, FNDC4, TWF2, RIMS4, MOGAT1, RP1-130H16.18, FGFRL1, RPP25L, MESP1, FNDC11, FITM2, ALDH3B2, PDGFRL
